Haliotis diversicolor: curated Gene Ontology annotations
Source: UniProt-GOA
Evidence codes: ISS sequence or structural similarity

regulation of muscle contraction (biological process, GO:0006937)
- Q9GZ71 (Tropomyosin): involved in, ISS

protein homodimerization activity (molecular function, GO:0042803)
- Q9GZ71: enables, ISS
